combined oxidative phosphorylation deficiency 29
Rattus norvegicus, Rat Genome Database disease ontology annotations

A combined oxidative phosphorylation deficiency that has material basis in homozygous or compound heterozygous mutation in the TXN2 gene on chromosome 22q12.3.

Identifier: DOID:0111501
Synonyms: COXPD29; TXN2-RELATED CONDITION
Parent terms: is a autosomal recessive disease; is a combined oxidative phosphorylation deficiency
Evidence codes: ISO sequence orthology

Genes annotated directly (1):
- Txn2 (thioredoxin 2): ISO from OMIM; ISO from ClinVar PMID:25741868
